# 20035825-TableS7b

Organism: Homo sapiens
Source: Harmonizome dataset GeneSigDB Published Gene Signatures
Set type: PubMedID
Association: gene-PubMedID associations by PubMedID of publication reporting gene signature
Measurement: association by data aggregation

Genes (180):
ACOX2, ACTL8, AIF1L, ANXA10, ARHGEF39, ARL4C, ASGR1, ASPM, AURKB, BCAS1, BCL7A, BMP7, BUB1B, C2CD4C, CATSPER1, CCNF, CDC25A, CDC45, CDC6, CDT1, CENPA, CENPN, CENPO, CKAP2L, CKS1B,
COL9A3, CPN1, CXCL3, CYP24A1, CYP4F11, DACT2, DBF4B, DEPDC1, DIAPH3, DOK7, DPY19L2P4, DTL, DUSP8, E2F7, EBF1, EDN1, EML4, ENC1, EREG, ESCO2, ETV4, FANCB, FANCD2, FCGBP, FLRT2,
FLT4, FOXA3, FRMD5, FSD1, FST, GAL, GDF15, GINS4, GPR162, GREM1, GTSE1, H2AX, H3C15, H4C15, HASPIN, HES1, HJURP, HLA-DMB, HOXB2, HS3ST1, HTR2B, ID2, ID4, IER3, IER5L,
IFFO2, IGFBP3, IL11, INSL4, JUND, KCNK3, KIF14, KIF24, KIF26A, KIRREL3, KNL1, KRT80, LGALS2, LHX2, LMNB1, LOXL1, MAD2L1, MAFK, MASTL, MCM10, MCM7, MGAT5B, MIAT, MIR9-1HG, MTFR2,
MUC5AC, MYO10, NDC80, NEFH, NEIL3, NES, NKAIN4, NMB, NR0B1, NR4A2, NR4A3, NRGN, ORAI2, OSGIN1, PAQR4, PARPBP, PCLAF, PDLIM5, PHGDH, PKMYT1, POLE, POLQ, PTHLH, RAB26, RAB3B,
RAP1GAP, RASSF2, RECQL4, RFC3, RHBDL3, RHEBL1, RHOV, RIF1, RPL35, RTKN2, SAPCD2, SEMA3A, SERTAD4-AS1, SHF, SIM2, SKA3, SLC12A2, SLC1A5, SLC1A7, SLC26A9, SLC4A7, SLC5A11, SMOC1, SOX2, SOX21,
SPANXA2, SPANXB1, SPC25, SPDEF, ST8SIA4, SYT1, SYT13, SYTL2, TAF5L, TBXAS1, TERT, TESC, TFF1, TM4SF20, TMEM130, TMEM190, TMSB15A, TMTC3, TONSL, TP53I11, TP63, TRIML2, TSPAN7, TTR, TUBB4B,
UBE2C, UBE2S, VASN, VIL1, ZWILCH

Study: PMID:20035825
Link: http://genesigdb.org/genesigdb/signaturedetail.jsp?signatureId=20035825-TableS7b
